# Frontal fibrosing alopecia

Organism: Homo sapiens
Source: DisGeNET, all sources
Class: Disease or Syndrome

Score 0.1 to 0.3 (6):
HLA-B, CYP1B1, HLA-A, ST3GAL1, SEMA4B, POLR1HASP

Score below 0.1, mostly text-mined (5):
CYP21A2, MTOR, PLXNA2, PPARG, TAC1

UMLS: C4255374
